# gamma-tubulin ring complex

Organism: Homo sapiens
Source: Harmonizome dataset GO Cellular Component Annotations
Set type: cellular component
Association: gene-cellular component associations from curated gene annotations
Measurement: association by literature curation

A multiprotein complex composed of gamma-tubulin and other non-tubulin proteins that forms a flexible open ring structure thought to be the unit of nucleation at the minus end of a microtubule. (Gene Ontology, GO_0008274)

Genes (7):
BRCA1, MZT1, MZT2A, MZT2B, TUBGCP4, TUBGCP5, TUBGCP6

Link: http://amigo.geneontology.org/amigo/term/GO:0008274
